Organism: Drosophila melanogaster
Source: Alliance of Genome Resources disease annotations
Evidence codes: IEA electronic annotation

Associated genes (1):
- ArgRS-m (Arginyl-tRNA synthetase, mitochondrial): implicated via orthology, IEA based on MSR1 (Sce), RARS2 (Hsa)

Disease: pontocerebellar hypoplasia type 6
A pontocerebellar hypoplasia that is characterized by olivopontocerebellar hypoplasia and developmental delay, has material basis in autosomal recessive inheritance of mutation in the RARS2 gene.
Identifier: DOID:0060275
Synonyms: fatal infantile encephalopathy with mitochondrial respiratory chain defects; PCH6; RARS2-RELATED CONDITION
Parent terms: is a pontocerebellar hypoplasia
